# catalytic activity (part 1 of 2)

Organism: Homo sapiens
Source: Harmonizome dataset GO Molecular Function Annotations 2015
Set type: molecular function

Catalysis of a biochemical reaction at physiological temperatures. In biologically catalyzed reactions, the reactants are known as substrates, and the catalysts are naturally occurring macromolecular substances known as enzymes. Enzymes possess specific binding sites for substrates, and are usually composed wholly or largely of protein, but RNA that has catalytic activity (ribozyme) is often also regarded as enzymatic. (Gene Ontology, GO_0003824)

Genes (5326):
CMPK2 METAP1 ACAA1 PSMB9 NUAK2 USP33 RAF1 PIK3R4 PPIAL4A OXSR1 ADAM8 LYPLAL1 DHCR24 ART3 GATC PFKM PELI2 TAP1 ATP10B GLT1D1 ALDH1A2 A4GALT LCMT2 SIN3B ACP2
GTF2H4 GMPS MMP14 DTX3L EGFR PFKL ENGASE OVCH1 HMCES STT3A BTRC VNN3P DIP2A NRBP2 PIGU NUGGC TTLL5 USP17L17 TWNK UBE3D PCSK6 GAPDHS CYP2W1 RNF43 APTX
USP20 POLRMT PKN2 BCO1 ALPK1 NCF1 JAK3 IGF1R ALG1 RAB27A HAS2 TINAG ERBB4 PAPLN IRAK4 ACVRL1 MAST4 TRMT61A EMG1 APRT DHRS4 DAPK1 SEC11C PANK2 HUNK
PAK5 DNAL4 PTPRG SULT1C4 FAM111B IP6K1 SIAE NDEL1 MFN2 DDX6 GMPPA KIFC3 PRKACB CDKL5 CHD1 MASTL NDUFB2 ADAMTS10 FIGNL1 CDC14B IDH3A PCYT2 PDGFRB EIF4A3 B3GALT2
GCNT3 NIT1 ABHD4 METTL17 PPIA PLOD2 CAMK4 PARP12 RAB26 DNAJC6 SNRK PDE3B PPP2R5D ARF5 UEVLD PAK1 ATP6V0E2 PPIC PHF20 DTX1 NAA10 KSR1 LGI3 ADAT3 RAB28
ADAMTSL1 COQ6 PLCL2 CDKAL1 PPP4C ARSI MAN2A1 TRMT1L ITPKC KIFC2 MSL2 MPPED2 DDX19B AGXT PDE11A MAP4K3 MT-ND5 PLA2G2E RCHY1 HSP90AA1 RNGTT EPHB3 GUCY1A1 TKT OLAH
ETHE1 KIF12 VKORC1L1 DUT PRTN3 EOGT NAIP CYP4F22 GYG1 PNPLA8 UBR1 TTN PIN1 PTPN21 RP2 RAB8B STK3 ADCY8 DDX3Y ADARB1 INPP5D GPX8 NDUFV3 CWC27 TSSK4
NDUFS2 PGAP3 HDAC8 FKBP4 MACROD2 MSH2 MYL6B GRK5 RRAGA USP5 NDUFAF2 USP29 KLC1 PTP4A1 PGLYRP4 AREL1 NT5C2 POLR2A NADK UBE2QL1 TINAGL1 NTPCR SAP130 MARCHF10 PRSS37
RAB37 FGFRL1 COQ8B GMPR2 PPM1F DUS3L LTN1 PIGL USP17L19 ACSM3 PCMTD2 SYN1 FA2H SAMD8 SOAT2 CYP46A1 C2 GOLT1B PLCB3 RALA ISOC2 TATDN1 PRMT9 FASTKD5 PLCXD1
DHX34 MMD DOLPP1 PIP5KL1 ALK CP SACM1L FUT3 PPOX CILK1 RHBDD1 PSMA4 LPIN2 CHST5 RASL10A RAD51 ST6GALNAC1 ALDH1L2 FBXO40 MAP1S HTRA1 ETFDH DNAH9 AWAT2 DIS3L
ALOX5AP RIPK3 HACL1 PGP USP9X MGAT4D IFT27 COXFA4 ACOX2 EPHA1 PRMT8 CA11 ANAPC4 MT-CO2 NDUFC1 ABCC1 HERC6 UBE2R2 SELENOI STAB1 CDK20 SIRT1 NLGN4X UGT2B10 FASTKD4
KDM2A PPIAL4D CAD PDSS1 HSPA5 DFFB MLKL AARS1 RAB40C NDUFS6 CCNB1IP1 GALC TTLL1 CA6 MAK MARCHF8 HOGA1 DYNC2LI1 GNPDA1 WWP1 ANAPC11 ACSBG2 ALDH8A1 BCKDHB ACADS
PLCZ1 TIE1 TRAF3 RAB18 SMOX PTK2B MARK2 SLC27A1 NUAK1 LIPG NSDHL FHIT PPT2 NAT10 TMPRSS11B MIB1 MAPK8 AKR1C2 AMT QTRT2 PADI4 GNPNAT1 PTP4A2 TUBA1C SMARCA5
UGCG FLT3 GUF1 PDIA5 ODC1 USP21 UBA2 AGPAT2 DGKK PARP10 PPCS PGLYRP3 BRCA2 TRMT11 IPPK CHPF2 NDUFV2 RAB7A MT-ND4 OTUD7A HSDL1 CDK1 SMPD1 MYRF LONRF1
PIGV EPHX3 DNM1L PLPP6 MAT1A MELK SPCS3 PPIL4 VARS1 ERCC2 PDE6C GGACT TGFB2 RARS2 POP7 PSMB11 GNAT2 ING3 POFUT3 DDHD2 KIF17 ADAM29 TSSK2 ENPP2 RAB25
PROZ PIP5K1B CHML ETFA FIGN GLYAT CERS6 ADAM33 NDUFB7 SULT1C2 DHX32 SGPL1 PSMB1 MTMR9 STEAP2 ISOC1 TPMT SHMT2 DYNLL2 SRD5A2 PRDX1 TKTL1 SSH2 NEU2 DHX36
TMPRSS11D GLO1 TTC9B HSD17B1 SIRT4 KDM7A VRK2 RFC5 ADPRS NOS1 EYA3 GSPT2 MYH8 SMARCA1 DHH RNF169 DNHD1 USP53 ADORA1 ACAA2 BMPR1B AUH DPY19L1 UPF1 TRIM50
MAP3K20 GGT1 ASS1 ERCC5 STARD9 DDX53 USP30 HIBADH ERAP1 KIF24 GSTK1 F11 XIAP RNF135 CDKN3 NMNAT1 LRTOMT PEF1 DHRSX DIP2C FUT8 CASP10 PHOSPHO2 DLG3 ABCB9
EXOSC2 ADAMTS5 RNASEH2A PNPLA1 TRIM2 RECQL TLCD3B TGM1 TATDN3 MYO3B POLA1 ENDOD1 CDK5R1 TUBB3 MGAT4C EIF2S3 ASPRV1 HTRA3 GGCX MAP2K4 NAT8 RHOD PAK2 MED21 TRIM37
FTSJ3 TOP2B SPAM1 ITPKA CAMK1 ACSS3 RCL1 RFC4 PNPLA6 KIF3A COMT ERMP1 GNA11 MAP3K19 HDDC3 FAM20B PYROXD1 PAX6 TDP2 MRPL46 GSTM5 CASP9 TRPM6 NT5C1A SCRN3
HSD11B1 MGAT4B NCEH1 CBX4 CDADC1 ATP8A2 SLC27A5 DBT DPEP3 ATP6V1B1 GPAM IRGM EFNB3 NAA30 PGPEP1L WDFY3 EDEM1 RNF138 SCRN1 INPP5B ABCC5 CNP RIPK2 WDR93 IRGC
BAAT ASPA FURIN CPA5 BDKRB2 POLI PTPN3 YBEY MMP26 PGC GTPBP1 BRAP PLA2G5 PTPRB PAPSS1 NAA15 POLE ARL8B DPY19L3 GDPGP1 GYS2 ATP6V1H EPHA6 PHLPP2 CDO1
ST8SIA3 PLPP5 KIF21A FKBP2 POLR2D DUSP23 TMPRSS2 ATP10D PTK7 PIGT NDUFB4 PYCR3 COX7C USP46 GPT RNF167 ST6GAL1 CSNK1A1 RAB10 HSPD1 ALKBH6 NDUFB10 MAN1B1 SHPK MT-CO1
CDK3 CSNK2B SOD2 ABCC11 PRKCZ TRIP12 AMDHD1 TMPRSS6 MT-ATP8 ALG6 DGKG MED16 HIPK4 KARS1 DPY19L4 GNGT2 CELA3B ALPG SPTSSB PIGK PPP3CA CPQ SLC27A2 B3GAT2 TMEM86B
ERO1B MOS FKBP8 AGMO CPA4 PMM1 ACAT2 BTAF1 KIF26B TRIML2 ARG1 GFM1 ALPK3 QTRT1 CTSL CS ACYP2 CSNK1D UQCRQ RPS6KL1 KLHL9 ATP5F1A ADAMDEC1 MYO5C TRIM33
ATP6AP1 OASL TTLL6 DDX46 NTAQ1 LPIN1 POLR1E DPEP2 ADAMTS14 PDE6B PRSS48 ILF2 FYN CAMK2D PLAAT4 TAOK1 TTLL7 PPP1CA ALOXE3 DDX19A OTOG CDK14 USP26 ATP11C MCM8
CHPF FICD GLB1L3 UBASH3B CYP4F12 ADO TXN RBBP9 ALDH1A3 FAN1 CYP2S1 GALNT16 HERC3 HDAC3 NARS2 RNASEH1 PRUNE1 PCMT1 MAN2C1 LCAT PIAS3 SRPK3 ALAS2 HEXB EXOSC4
KLK6 AMACR SORD ARSA NUDT8 NEIL3 DUSP6 TBK1 RRM2 PLA2G2A EPC1 NRP1 TRRAP USP13 FAR1 DLAT RHEB DCTN2 MSRB2 RAB31 INPP4A KIT PARP15 USP42 ZDHHC17
ACOT13 CERS5 FKBP14 ETNK1 PPWD1 MGST3 ACR GLYR1 ERI2 ESCO2 MT-ND6 CA1 HIBCH WWP2 POLH CORIN ST6GALNAC3 TRIO PIR KIF1B NEK8 SMYD3 SPATA20 NSD3 CYP3A7
ATP11B GNA13 DPH6 CTU2 KMT5C FH DIO1 CSNK1A1L PMS1 ZNRF1 DARS1 PTPRE ATP2A1 CYP2C18 GBGT1 IFT22 MYO1A KY FRK CTSS MYO7A ERI3 MPI HACD4 NLGN4Y
SRP54 MEX3C ADAMTS9 KCNAB1 HERC5 RPAP2 PRSS2 DHRS3 DICER1 PTPN18 DCX KIF23 TAF5L AGBL1 MLYCD LYPLA2 ADSL ARL1 ATAD1 TEFM RAB4A ADH1C RNF216 TRIT1 UBE2V2
RAB1B B3GNT1 GZMB CYP4A22 LRRK2 CREG2 POLA2 RAB41 MSH5 PRPF8 UBE2N DPP8 USP17L5 XPNPEP2 AASDH SND1 NEU1 PNPO RENBP MSH6 B4GALT4 CRAT USP16 LARGE1 ADAMTS13
GSTP1 ECH1 NOX3 OTUB2 CYB5R1 SBF1 SGMS1 AGPAT3 BAZ1A SUCLG2 HK1 RFESD RHOJ ZDHHC21 IPMK CFD NCSTN PIM3 ACVR1B ACACA ADSS1 NPRL2 RNF103 ANPEP FADS3
RBKS GPHN QPCTL QARS DNASE1L2 PM20D1 GZMK RAB1A ASH2L IMPA2 PRKCD ACADM EPHX4 TERT ABCB1 VNN1 FOLH1B SULT1A2 PGM5 ADPRH CRPPA MUL1 AS3MT CASP2 LIPF
MPO METTL1 ADGB CTSZ ATP1A1 PCSK7 PSMA6 PDIA6 CDC42 COP1 LNX1 TUBAL3 DPYSL2 ATP6AP2 PPP6C APEX1 PRAG1 PLCXD3 NGLY1 NAPSA DESI2 QPRT KLHL42 DGAT2 PNPLA4
HIPK3 BRCC3 PIGF ASL OTUD3 RAB11A EEF1A2 POLR3GL EPHA10 DPH5 TXNDC11 UBA3 GOT1L1 OAS2 NUDT18 NOP2 NFS1 PDF PTPRM ESCO1 HENMT1 MTARC1 TKFC ARL3 MKRN1
ALPP MKRN2 MSRB1 OBSCN PLPPR4 DUSP14 SPPL2C FKBP1A ACER3 LYZL1 ASPDH PLPP4 ABCA5 MAP3K4 ASCC3 INSRR NT5DC4 LTBP4 SLX4 MAN1C1 UGT1A10 FAM86B1 DCD ATXN3 PFKFB2
ABHD12B UGT1A4 PDE6H CYP11A1 FKBP5 RCE1 ATP10A ETNK2 GSTM2 CYB5A STK26 MTMR12 SMG1 ATG4A FUT1 DDX50 CBR1 FANCF DPP6 QTMAN GPD1L HPN SBK2 TSPAN17 CERT1
CTSO DCPS PLB1 RIOK2 HADH CAMK2B USP24 TH RRP8 KIF6 ATG5 NEK3 FARSB EIF3F KLK4 GBP7 DESI1 CHD8 GSTM1 MYBBP1A PTRH2 PLD6 SUMO3 SUCLA2 DNAH2
HNMT MKNK2 PSMA8 KIF26A USP22 ATP8B3 LDHB PKN3 PYCR1 MCM3AP SPCS1 PIP4P2 TOP3B ACSM5 AKR1C3 METAP1D HSD3B2 ARAF ALKBH7 RNF121 GSTA4 UFL1 DGKZ ACP5 RNF151
CBLL2 DSCC1 CD46 SUPV3L1 APOBEC1 PIK3C2A EHHADH TRUB1 PIK3C3 ACOD1 NOL9 RPEL1 HIF1AN SENP2 ERO1A POGLUT1 KDM4E CD44 CTSG C1R EPHA8 PPP1R8 ZFYVE9 ALDH3B2 KIF5A
HSD17B14 FTMT KLB TG ADAMTSL5 MATK RHBDL3 GPX5 GALK2 UGT2B11 IDE BUB1B RND2 ART4 MRAS CILP2 RAB6A ENPP4 RAB5A DNAI2 TP53I3 MAP3K1 MTHFD2L AHCYL2 ULK3
MCM3 POLR3H HPD BKGD PRKCE QSOX1 MSH4 ARSD SGMS2 TMPRSS11E TMEM129 XRCC4 DUSP19 EEF1AKMT2 NDUFA5 TENT2 PANK4 MYO5A TRIM36 RPS6KA1 WDR5 ACSM1 GDPD1 SEPTIN4 SMYD2
PLA2G7 PPP3R1 PHYH LIG4 NT5E ADCY3 GPAT2 DPH7 PPIB HECW1 ADAM10 ZNRF2 DSEL RPS6KA5 GUCY2F KDSR CHST11 ASRGL1 INMT AGBL5 HECTD3 MYO18B MDM2 NDST1 PMPCB
POLR3K ERBB2 AMHR2 MAP2K5 NDUFS5 RHBDD3 ADAR MYO1E TXNDC8 PCK2 RND3 GUCY1B1 BFAR URAD PDE1C RALBP1 CASR ERCC6L2 NME8 CKB HECTD2 KAT6B COQ2 ABCB4 COLGALT1
TESK2 USP8 PDE4A NDUFA2 TNIK C3AR1 SLC27A6 SURF1 ERAP2 YARS1 BIRC3 ITGB3 PIAS4 CES4A STK32C GRHPR ATP1A3 MAP3K10 GTPBP2 MYH7B ASH1L MCM5 CYP17A1 TXN2 PGM2L1
ABCG1 CRYL1 TSN PIP4K2A MTAP UHMK1 HSD17B12 ENO3 MOV10L1 DPP7 RNF6 SENP6 MMP21 LOXL3 RASD2 CHD6 MCM7 APLF PAPPA BHMT GCNT4 RABL2B F5 ENOX2 FMO5
GNB3 KIF21B ALDH1L1 MERTK COX6C DPP3 GCA PRDX6 TUSC3 DDC CYP4A11 ITCH MTMR11 PPP1CC ARIH1 CASP5 PGPEP1 CRYZL1 SBF2 RNPEP CHIT1 RECQL4 F2RL2 RAD54L RAB3A
DDX11 PPEF1 RNF185 NME5 UTY SULF1 TUT7 B3GNT6 EXD2 ENPP1 ASAH1 LDHAL6B CPA3 KCMF1 PELI1 DHX37 AURKA DPYS MTMR8 RHOA PHYHD1 ZC3H12A GANC CLCA4 POLR3G
UGP2 CDKL2 MOK KLC3 HSD17B13 IDUA PGK1 KIF4A EFEMP1 SUMF1 KDM2B OXSM CPA6 BPTF PPM1J UBE2Q2 TYSND1 PRKCI MARCHF7 NUDT22 THTPA OCLN UCKL1 CSKMT SMG6
SDHA AK6 HSPB8 STEAP4 PLAU DHX16 SPTLC3 PLBD2 ADAM28 MGME1 LIPI OVCA2 PRPS1L1 PLCD4 ADAMTS17 TNS2 RNF7 GBP2 GALNT8 MGAM RNF139 RNF4 ACMSD TGFBR1 MTA2
EPHB4 CPVL MINPP1 ACSL6 PXYLP1 TMX1 A3GALT2 NUDT4 FAXDC2 NARS1 ALG11 PRIMPOL CAMKV PCGF2 GMPPB PDIA3 PRKX NMT2 TUBB4A SMARCA2 CYP1A2 TRIM71 ACP6 IGF2R ALDH4A1
TMT1A PP2D1 WHR1 MGAT5B CBLB MAT2A BDH1 USP4 NTRK3 GCNT1 CPM KDM4B GRK1 CPB1 DNAH12 DUSP12 MARCHF3 DDI1 DUSP21 SDSL GPAT4 PHPT1 NUS1 AGK PHYKPL
ABCB6 APOBEC3H POLR2L ADCY2 KDM1B GGPS1 DIS3L2 SULT1A1 UBE2B ZDHHC15 DDX60 ROS1 USP18 ATP13A1 PLCG1 SRD5A1 UBE2G1 CLK3 POLR3A ENPEP UGT2A3 PKM CDC34 DNAH5 METTL21C
STK35 FUOM PGM3 ABCD2 DDX10 CSAD ATP6V0A4 UFD1 CFI TPP2 PTEN KDM3A LOX SMURF2 MYO1G GDPD4 ST3GAL4 FBXO4 NAAA CHST4 ECHS1 CARNS1 PCNA TRIM31 MACROD1
SRPRA EBP USB1 MRE11 UQCR10 MICAL1 GSTA3 ATP5F1D MICAL3 PON3 GCSH PLCD3 KCNH8 PDK1 STAMBP KDM6A PDE1B RNF146 CSNK2A2 CTSK NAGPA MBOAT4 MMP20 EDF1 RIDA
RNF168 AK3 NME6 DPP9 TTF2 TRMO GNPTG AIFM3 NSD1 SUOX PPP2R1A HSD17B7 CLASP2 PHLPP1 GALNT18 GNPAT MPPE1 RNF20 ACSL4 RNF19A PPIH OSGEPL1 ST14 MTREX PRKCA
PIP4P1 OGG1 GRK3 LATS2 RRAD FBXO10 PLPPR2 PTPN2 B3GAT1 EPRS1 CDKL4 PYCR2 LIG1 FN3KRP CA7 USP17L1 PLCB4 SDR39U1 METTL23 FAAH XRCC2 USP14 HPSE2 ALKBH1 PAN2
GPCPD1 MX1 KIF20B UBE2T ZNRF3 NLRC4 TECR CDK11A TXNDC5 PRSS12 RBBP4 LMTK3 POLR1F SAMTOR JAK2 PNPLA3 TAT UBE2D4 PIM2 CAMKMT FKBP7 OXNAD1 TYW1 NSMCE2 PROCA1
DCP2 DGAT1 EXOSC6 MIB2 APOBEC3B DDX52 IDH1 GCNT7 ZDHHC16 ALDH5A1 SAR1B PDE4D FANCM DCLRE1C TTLL11 SYNJ2 NRIP2 SCD5 MAP3K2 UCHL1 VAT1L HBB MSH3 HELLS RIT2
ARL4D IMPA1 ATR PMPCA ACY3 PI4K2A OTUD1 WARS2 DUSP11 ABCG5 RNASEK SH3RF2 UPB1 EXTL3 RNF13 LTK KALRN RHBDF1 GCH1 B4GALT6 PNPT1 DUOX1 DDX25 ATP2B1 SPO11
MMP16 POLR2M MYH10 POLR2H UFSP2 PTPRJ RAB27B KIF7 USP17L8 UBE2J1 ACOT12 TRHDE POLG2 SENP7 CRBN CYGB PDP2 FUT2 HACE1 ACSM2B PCSK9 B4GALNT1 TYR LIMK2 ENOX1
AGBL2 DUSP7 GNAT1 DAD1 ZDHHC11 OCRL PGLYRP1 OGDHL RETSAT ADAM17 PDE10A CHSY1 TPTE2 NUDT17 MARCHF11 FGR CELA3A SALL1 ABCD3 ABCA2 TRIM9 TJP2 RPN1 MMP23B DPM3
PRKN CGNL1 CA5B CERS2 ABHD12 RRAGC METTL24 DGKD ALDH16A1 TRIM39 ADCY5 HMGCS2 SETD6 RAP2A WRNIP1 CTDSP2 USP1 YME1L1 P3H3 POMT2 TPST1 RNF175 CSGALNACT2 GK UCK2
PKMYT1 PHKA1 NAT14 RNF133 CYP2A6 CLTRN PDE5A GALNT15 FDFT1 ATP6V1D MAOB HDAC11 CCNE1 ACAD10 DDX1 TEC ELAC1 TPSD1 RNF125 PTAR1 AFMID PI4KB METTL2B CYCS BAZ1B
KLK5 HSD11B2 GSPT1 USP35 WNK1 PICK1 MMP17 PAFAH1B3 CYP7A1 CNOT4 ASAH2 THNSL2 GNG11 DYRK1A ALKBH5 MUS81 AHCY TUBB8 CYP19A1 ST3GAL5 DUS2 POLR2B RPUSD4 GALNT13 AKR1B10
MLH3 CLCA2 UBE4A PARP8 ARL4C SRPK1 NEK11 ADHFE1 CHPT1 GANAB STUB1 APPBP2 TXNRD3 B3GALT4 SULT6B1 TAF9 PHEX QSOX2 ESPL1 SPPL2A USP43 METTL5 RDH12 FASTKD1 ACAD11
PPIP5K1 PPEF2 ECI2 SPACA3 MAST3 B4GALNT3 PRSS46P RPP25 DHX29 CWF19L1 AOC1 EDNRA ART5 PLK1 FBXO21 TUBG2 USP19 RRAS TXNDC2 LALBA DDO SBK1 EXOSC10 COPS5 NDST2
MED20 NSUN3 ADAMTS20 UNKL AGPS USP17L10 CPXM1 TMEM68 RNF11 PRSS58 DUSP16 TSNAX ACSM6 DLG4 POLR2J SDF2 FLT4 ALG13 AGBL3 AGL FASTKD2 PPP2R2A GFOD2 USP39 GNL3L
PRODH2 P3H1 APOBEC4 ALG2 COX11 LGSN AARS2 RAB9B PBLD PRKCH ERCC3 NRK NDST3 B4GALT2 G2E3 FBXO30 ME3 EME1 ADAM22 PDE7B HCK PRPS1 KAT14 PARN UQCRFS1
FAHD2B SEPTIN9 UBE2M CEMIP RPP21 MEP1A CDK5 CES5A MYLK4 GZMA SLC27A4 PADI6 MAPKAPK2 APH1A CTPS1 CCR1 MOCS2 UQCR11 ENTPD2 PYROXD2 RFWD3 KMT2D CYP26A1 LOXL4 REV1
ST3GAL1 PIK3CG UBE2C HCCS TUBB6 PRPSAP1 SCYL2 NEXMIF EIF2B4 KLHL21 LYZL2 KIF22 TREX1 PRMT7 VRK3 CEP43 B4GALNT4 ROR1 ACP1 DCK RNF2 ATP5F1B MAP4K4 ATP5PF TRAF6
ACYP1 CBR3 HAL LRSAM1 KYNU CERS4 B3GNT3 SIRT6 TADA1 PPP5C FUT9 DNASE1 MAN2B2 FARSA CAPN11 STK11 NEXN CENPV PLD2 CLC UPP2 CIT MGAT1 MYH13 CNOT6
MCEE SULT4A1 MBD4 IDH3B ECE2 MAPK14 LRRK1 PPP1CB PTPRF AMFR INPP5E AGO2 GEM MMP8 SEC11A ACOT6 RIOK3 ABAT KATNAL2 TRIM69 PNLIPRP1 ATG4C SARDH ZDHHC24 SIN3A
KLK7 ATAD2 DNAJC10 SKP1 RAB40B GLRX3 TTBK2 GAPDH C1S RAB36 GRK7 KIF14 RNASET2 EXT2 DCP1B IARS1 TRIB2 MARK3 SUCLG1 UAP1L1 SULT2A1 ATP11A DUSP29 ASPG DNAI1
NAA80 MAST2 MAP3K8 LFNG GRXCR1 MAPKAPK3 ST8SIA5 MME USP17L12 TTL HERC4 ENTPD5 CPT1B DOT1L ADAMTS4 UMPS PRMT2 OTUD7B UBR5 FBXW2 BRIP1 PDHA1 CYP4X1 SGSH PNPLA2
TRIM3 CTSA BPNT2 GSTZ1 SOD3 PLK4 DYNC1LI2 HS6ST1 FUCA1 UGDH CLK1 TPTE ACP4 GNB1 ACVR1C SYVN1 PANK1 ST3GAL6 GALNS NAT1 PPP2CB CYP21A2 IKBKB TUBB MYLK3
DIO2 EXOSC8 MYH9 EPHX2 DGUOK BIRC5 PLK2 MTPAP MAPK3 TET3 GLB1L2 PSMB7 FADS6 PRSS1 ADH5 SLC3A1 HACD2 CYB561 F10 PIAS1 A4GNT MCCC2 HMGCR ADAT2 ADAM20
ATP6V1G1 ZC3H12C ADCY4 MEN1 CYP4B1 PLA2G4E AGAP3 ABHD17A PLPPR1 MMP3 SPAST CHDH MAPK9 PHKG2 COX7A2 USP15 CHIA ADAMTSL2 PHKG1 LMTK1 LDHC SEPHS1 NSUN5 ATP6V1G3 TXNDC17
ARRB1 RBX1 NAT8B ALG1L1P FGFR1 ADAMTS2 ABCG2 HERC1 POLR2G PFKFB1 CCR5 PCCA ELOVL5 MASP1 ACOT9 GUCY2C CCNK HDAC9 KEL ENTPD1 CTRB2 MYO1C GYG2 ADCK2 NLGN2
NAT9 NAA16 DTX4 DARS2 DCXR BIRC2 PRDM14 CTSB DHRS1 KATNA1 NDUFA7 DNPH1 RPS6KC1 CTSD VPS4A ADPRHL1 ERCC6L URM1 RNF25 CYP2U1 GFUS NOCT TUBE1 RNASE6 NBN
FBXW8 UBE4B CHM UBE2I PTGR1 FMO1 PTP4A3 CCS RRM1 ALLC UBE2E2 LIPJ HDAC6 NSUN6 EIF2AK3 CASP6 NIM1K PRPS2 ITPK1 DTX2 NME7 PARP9 PIP4K2C GRK6 RAB42
KCTD10 CHST13 USP44 ST8SIA6 REM2 STRADA WEE2 GFER HMGXB3 SPTLC2 MFNG OTC TRABD2A DYNLT1 HABP2 ADAM19 LCLAT1 ZCCHC4 MMP19 CLYBL STYXL1 MAN1A2 ZDHHC11B CPE JMJD6
GNB5 B3GALNT1 DDX28 TRIM22 ALDOA YOD1 LIPT1 ATP13A2 PNP NUDT21 RC3H2 CDA SDHB PDILT GLB1L PDE7A BRMS1 MRM3 OC90 MCM2 BTD PNLIPRP2 KATNAL1 DGKE MCM9
PGLS LIG3 POFUT2 PAH L2HGDH HEPHL1 POLD2 RHBDL1 ATP5F1E PPIF TYW5 TOR1A TSEN34 EGLN1 GPX4 ASPNAT RLIM PIGH ATP1B2 EXTL1 FBXL2 PIK3R3 DTX3 KDM5D PARP2
CLIC2 USP47 ENPP7 TGM7 SETD1B ADAM21 MMUT PGAM4 EPHA7 KDM6B HDAC10 UBE2E1 MAP3K3 DHX57 DHX9 B3GNT8 PROC KIF20A THEM5 CHAC1 RPUSD1 HSD17B2 PRKACG ABL2 RASEF
UNC5CL GLUD1 GAD1 RPS6KA6 ACADL DNAH10 RHOF PTPN7 PRSS36 NDOR1 ATP2C2 NCOA1 NMRK2 GPN1 FAHD2A RAB3D LHPP KLHL20 RFC3 INPP5A LAP3 MTFMT RAB15 MAP3K15 RNF208
LOC81691 PTK2 CNDP2 CAPN13 RAB20 PIP4K2B ALOX12B GBA2 AANAT FKBP6 PRMT5 PRKD1 UBE2D1 PSMB10 STK38 PON1 ALG9 WNK3 L3HYPDH PDIK1L TPP1 TUBB4B NT5DC2 PADI3 RAB38
NEDD4 GCDH NDUFS8 MMP11 CA14 ALDH3A2 RAB14 ACACB DPYD STT3B UNG KDM5C GPX1 UBA6 SHPRH ISYNA1 TEP1 CAMK1D PELI3 PLAAT2 IHH PIPOX RAP1GAP ATP12A HSD17B11
EPHB1 USP3 RHOT2 PRKACA ENTPD4 MAGI3 MAP3K13 ENDOV PDE8B KMT2C NOX1 GXYLT2 ACVR2A DDX3X MTR FLAD1 HAS1 LANCL2 ALDH1A1 ALG3 ASPHD1 DEGS1 ZDHHC13 PRDM7 CMAS
COX7A1 PIGP ACSS1 TADA3 DLST TKTL2 SHC1 CDC42BPG DIO3 CDK10 SRM KDM4A NAALADL1 GCLM GOT1 RRAGD UGT8 KLK1 TMPRSS11A SHMT1 KDM8 PGM1 DNMT3B IMPDH1 MANBA
PRSS53 ABO TRANK1 SDR42E1 GSTO2 METTL6 LVRN SRPK2 ADH7 SMPDL3A ELAC2 CELA1 GNL1 PSMD6 PPIL1 CHST10 COLGALT2 TGFBR2 POLN IRAK1 ECEL1 NEIL1 HYAL2 CENPE ABCG8
POFUT1 BCO2 LBR ACOT1 WDR81 PAPSS2 RAB21 RNF115 PASK COX6A1 UBE2D2 AIFM1 PNLIP UBE2J2 TP53RK PI4K2B MICAL2 EFTUD2 MKNK1 USP7 CHST2 UPP1 RBP3 NAA40 IRAK2
DYNC1LI1 ACP7 NLK THUMPD3 NDUFC2-KCTD14 CDC14A UBA1 USP17L2 MTIF2 HGFAC RDH10 LMLN CYP3A5 ATAT1 RAC1 ERP44 EP400 PCBD1 SDS CAPN10 RNF152 DAO KANSL3 MARS1 CMPK1
POLK DYRK4 QDPR PLCH1 APOBEC3C HSD17B10 CHD2 ADCY9 PRKCQ MYH14 LRGUK KLK13 AGBL4 CDK7 PRSS41 ARIH2 ULK4 CSNK2A1 TNFAIP1 SENP8 NSD2 ADAM2 PDE6D CAPN15 USP38
IMMP1L TUBB2B USPL1 ADA2 CTSH DDX18 CLPP CDKN1A PTGR3 UBE2F HDAC4 UST ITK POLR2I MOCS1 MOGAT3 KIF18A NTRK2 PPIL2 FBXL7 PGLYRP2 CASP1 RAD18 GLB1 PPIL3
NUDT3 PM20D2 COX10 PRSS42P POLR1B MAP4K2 DXO PRDM6 RPUSD3 B3GNT4 GALNTL5 DUSP13B USP6 SUMO1 KIF1C USP12 TRMT9B RAD54L2 FBXL5 PTPA USP31 MCM4 ENOPH1 JAK1 SWSAP1
SDHD TYW1B TK2 ABCF3 MOV10 POLR2F TDO2 MMP15 DLD ABHD14A PSKH1 KAT6A ABCC3 KIF18B ACAD8 SULT1B1 GFM2 CNOT7 HMGCS1 FADS1 DDAH1 HHAT OAS1 THAP9 IARS2
KCNAB2 SETX ZDHHC2 POP5 PCSK5 TRIM58 GRK2 GBP3 DDX17 MYH7 LGMN ACSL3 RPN2 CA13 HECW2 SMURF1 MYH11 FBXO2 HHIP G3BP1 ENTPD7 TRNT1 ADARB2 SETDB2 INPP5J
TMPRSS4 ZRANB3 ACE CYP26B1 DHX8 NRIP3 ERCC4 ZDHHC9 TLK2 MPP1 CDIPT ENO1 CHST1 ADAM23 PRKAG2 LPCAT2 PPP1R3D DDR1 IP6K3 DPAGT1 AKR1B1 PDZD4 MYL6 TIGAR NCOA2
GLT8D1 EPHA2 AMZ2 DCT POR DKC1 BLVRB RNLS MAP3K6 DCAKD TRDMT1 DDX27 RRM2B RNASE7 ECHDC1 IDO1 REV3L HEMK1 NUDT15 PPA2 YTHDC2 EZH1 PADI1 PSMC2 MGAT2
SSU72 ADI1 EEF1AKMT3 ELOVL3 RNF187 ANKK1 MLH1 AXL UBE2K CDK11B COX5A PTGR2 VNN2 PKLR PKDCC FUT5 RHOBTB3 TRIM41 CYBA FBXL21P CYP4F8 MET DUSP8 TTLL2 USP9Y
CES2 DNAH7 ATP7A SH3BGRL3 NSF TGM6 HARS1 ATP2B3 RIOK1 MARCHF5 MMEL1 PLD4 MAPK4 EIF4A2 PEPD ARHGAP5 PSKH2 ABCB11 SIRT3 KDM4C RPIA PIK3CD PFKFB4 GSR ST6GALNAC5
BMP1 HAS3 ATP2B2 PUS1 MAN2B1 CASS4 CYP2J2 ENDOU MEST MTOR CPNE3 TSSK1B LIPC SMC3 NDUFAB1 TUBA1A USP36 ITPA SMARCE1 KLK2 HCFC1 PLA2G1B PRDM10 DDT CRMP1
GSTT1 TNFAIP3 UGGT1 KANSL2 ADAMTS6 PTPRD NTMT2 PLAAT5 PRPF19 SENP3 TRAF7 KIF2B NDUFB6 ATF7IP LACTB2 F2 AMPD3 NANS RSAD1 PELO MYO1F KIF4B RHOB PNKD DIRAS1
METTL4 COX4I1 CCL2 KIF9 GMDS CYP2C8 PBK ULK2 TTLL10 CHAC2 TAP2 GSTA1 NRBP1 CBX8 NEK6 ABCC8 PSMA2 UHRF1 STK24 COX8A HELZ2 NT5DC1 TRIM5 GLA PECR
RNASE4 MARCHF1 CCKBR GLRX5 MEP1B LONRF2 CYB561A3 PIN4 RNF10 CYP11B1 LMO7 RRAGB CAMK2G PRMT6 HS3ST3B1 DLG2 ARSF CYP2C19 DDX24 PLD3 DYNC2H1 BBS4 ACSM2A CSNK1G3 ASNS

Link: http://amigo.geneontology.org/amigo/term/GO:0003824
